Gene set: PMC9538974-JCB 202111137 TableS3.xlsx-AD16 EX527 Down Genes GO BP-Unnamed 109
Species: Homo sapiens
Database: Enrichr library Rummagene signatures
Study: PMC9538974
Set type: gene sets mined from supplementary tables of open-access papers
Resource: https://rummagene.com/

Labelled down (12):
IDUA, FABP4, ADAMTS12, SCIN, SRSF5, GLDN, DNAJB9, SKP1, PITX2, LIPE, MAPK8IP2, PMP22
